galactose 3-O-sulfotransferase activity
Xenopus tropicalis, Gene Ontology annotations

Catalysis of the reaction: N-acetyllactosamine + 3'-phosphoadenosine 5'-phosphosulfate = 3-sulfo-N-acetyllactosamine + adenosine 3',5'-bisphosphate. N-acetyllactosamine residues are found in a number of different carbohydrate types. N-acetyllactosamine can also be written as Gal-beta-(1,4)-GlcNAc.

Identifier: GO:0050694
Synonyms: Gal-3-O-sulfotransferase activity; galactose 3-O-sulphotransferase activity
Parent terms: is a sulfotransferase activity
Child terms with annotated genes: galactosylceramide sulfotransferase activity (9)
Aspect: molecular function
Evidence codes: IBA biological aspect of ancestor; IEA electronic annotation

Genes annotated directly (3):
- gal3st1 (galactose-3-O-sulfotransferase 1): enables, IEA
- gal3st4.3 (galactose-3-O-sulfotransferase 4, gene 3): enables, IEA
- gal3st4.6 (galactose-3-O-sulfotransferase 4, gene 6): enables, IEA

Genes annotated directly: enables, IEA; IBA (6):
gal3st4.5, gal3st4, gal3st2, gal3st3, gal3st4.2, gal3st4.4
